Irf1
Mus musculus, miEAA, TransmiR Transcription factors precursor

microRNAs (76):
mmu-let-7g, mmu-mir-101a, mmu-mir-101c, mmu-mir-1198, mmu-mir-12188, mmu-mir-12191, mmu-mir-12193, mmu-mir-12201, mmu-mir-125b-2, mmu-mir-142a, mmu-mir-142b, mmu-mir-151, mmu-mir-155, mmu-mir-1932, mmu-mir-1948, mmu-mir-1949, mmu-mir-1954, mmu-mir-1967, mmu-mir-1981, mmu-mir-1982, mmu-mir-203, mmu-mir-203b, mmu-mir-21a, mmu-mir-2861, mmu-mir-3068,
mmu-mir-3084-1, mmu-mir-30d, mmu-mir-342, mmu-mir-3473c, mmu-mir-3473d, mmu-mir-3473g, mmu-mir-3960, mmu-mir-466j, mmu-mir-484, mmu-mir-5104, mmu-mir-5113, mmu-mir-5123, mmu-mir-5124a, mmu-mir-5617, mmu-mir-5619, mmu-mir-5623, mmu-mir-5624, mmu-mir-6236, mmu-mir-6361, mmu-mir-6418, mmu-mir-687, mmu-mir-6913, mmu-mir-6953, mmu-mir-6956, mmu-mir-6957,
mmu-mir-6979, mmu-mir-698, mmu-mir-6988, mmu-mir-7008, mmu-mir-7012, mmu-mir-7017, mmu-mir-7020, mmu-mir-7026, mmu-mir-7038, mmu-mir-7048, mmu-mir-7057, mmu-mir-707, mmu-mir-7077, mmu-mir-7078, mmu-mir-7081, mmu-mir-709, mmu-mir-7646, mmu-mir-7650, mmu-mir-7668, mmu-mir-7679, mmu-mir-7683, mmu-mir-7687, mmu-mir-7a-1, mmu-mir-8102, mmu-mir-8107,
mmu-mir-8108
